Organism: Danio rerio
Source: Alliance of Genome Resources disease annotations
Evidence codes: IEA electronic annotation

Associated genes (14):
- lmcd1 (LIM and cysteine rich domains 1): marker via orthology, IEA based on LMCD1 (Hsa)
- igf1 (insulin like growth factor 1): marker via orthology, IEA based on Igf1 (Rno)
- pecam1b (platelet and endothelial cell adhesion molecule 1b): implicated via orthology, IEA based on PECAM1 (Hsa)
- apln (apelin): marker via orthology, IEA based on APLN (Hsa)
- cyp2r1 (cytochrome P450 family 2 subfamily R member 1): implicated via orthology, IEA based on CYP2R1 (Hsa)
- mdka (midkine a): implicated via orthology, IEA based on Mdk (Rno)
- tnfrsf11b (tumor necrosis factor receptor superfamily, member 11b): marker via orthology, IEA based on TNFRSF11B (Hsa)
- pecam1a (platelet and endothelial cell adhesion molecule 1a): implicated via orthology, IEA based on PECAM1 (Hsa)
- phactr1 (phosphatase and actin regulator 1): implicated via orthology, IEA based on PHACTR1 (Hsa)
- edn1 (endothelin 1): implicated via orthology, IEA based on EDN1 (Hsa)
- igf1ra (insulin like growth factor 1a receptor): marker via orthology, IEA based on Igf1r (Rno)
- mdkb (midkine b): implicated via orthology, IEA based on Mdk (Rno)
- itgav (integrin subunit alpha V): implicated via orthology, IEA based on Itgav (Rno)
- igf1rb (insulin like growth factor 1b receptor): marker via orthology, IEA based on Igf1r (Rno)

Further genes annotated to more specific terms (23):
cdh13, cxcr3.1, cxcr3.2, cxcr3.3, hbl1, hbl2, hbl4, hmox1a, hmox1b, itgb2, loxa, mapk1, mbl2, mmp20a, myca, mycb, oaz1a, oaz1b, spp1, tnfa, tnfb, tp53, ucp3

Disease: coronary stenosis
Narrowing or constriction of a coronary artery.
Identifier: DOID:4248
Synonyms: coronary artery stenoses; coronary artery stenosis; coronary stenoses
Parent terms: is a coronary artery disease; is a Coronary Disease
Child terms with annotated genes: coronary restenosis (23)
